Cell type: Monocyte, Skin
Species: Homo sapiens
Database: CellMarker 2.0
Cell Ontology: CL:0000576
Papers: Epithelial-Macrophage Crosstalk Initiates Sterile Inflammation in Embryonic Skin. Frontiers in immunology 2021 (PMID 34721382) | Involvement of the myeloid cell compartment in fibrogenesis and systemic sclerosis. Nature reviews. Rheumatology 2019 (PMID 30953037) | Single-cell transcriptomics combined with interstitial fluid proteomics defines cell type-specific immune regulation in atopic dermatitis. The Journal of allergy and clinical immunology 2020 (PMID 32344053) | Integrated Skin Transcriptomics and Serum Multiplex Assays Reveal Novel Mechanisms of Wound Healing in Diabetic Foot Ulcers. Diabetes 2020 (PMID 32763913) | Predicting anti-PD-1 responders in malignant melanoma from the frequency of S100A9+ monocytes in the blood. Journal for immunotherapy of cancer 2021 (PMID 33963011) | Expansion of Fcγ Receptor IIIa-Positive Macrophages, Ficolin 1-Positive Monocyte-Derived Dendritic Cells, and Plasmacytoid Dendritic Cells Associated With Severe Skin Disease in Systemic Sclerosis. Arthritis & rheumatology (Hoboken, N.J.) 2021 (PMID 34042322) | Single-cell analysis of human skin identifies CD14+ type 3 dendritic cells co-producing IL1B and IL23A in psoriasis. The Journal of experimental medicine 2021 (PMID 34279540) | Single-cell transcriptome analysis reveals the dynamics of human immune cells during early fetal skin development. Cell reports 2021 (PMID 34380039)
Tissue: Skin
Condition: normal

Marker genes (15):
- CSF1R (colony stimulating factor 1 receptor): experiment (PMID 32763913)
- S100A8 (S100 calcium binding protein A8): experiment (PMID 34042322)
- FCGR1A (Fc gamma receptor Ia): experiment (PMID 33963011)
- CD14 (CD14 molecule): experiment (PMID 32344053, 32763913, 33963011, 35003119, 35013299); review (PMID 30953037)
- C5AR1 (complement C5a receptor 1): reported as CD88; experiment (PMID 34279540)
- FCGR3A (Fc gamma receptor IIIa): reported as CD16; experiment (PMID 35013299)
- EREG (epiregulin): experiment (PMID 34042322)
- S100A9 (S100 calcium binding protein A9): experiment (PMID 34380039)
- CD163 (CD163 molecule): review (PMID 30953037)
- AIF1 (allograft inflammatory factor 1): review (PMID 30953037)
- ITGAM (integrin subunit alpha M): reported as CD11B; experiment (PMID 32763913, 34721382)
- FCN1 (ficolin 1): experiment (PMID 34042322, 34380039)
- LY6C: experiment (PMID 34721382)
- THBS1 (thrombospondin 1): experiment (PMID 34380039)
- HLA-DRA (major histocompatibility complex, class II, DR alpha): experiment (PMID 33963011)
